Gene list: imaginal disc morphogenesis (GO:0007560)
Species: Drosophila melanogaster
Database: FlyEnrichr library GO Biological Process GeneRIF Predicted zscore
Set type: genes predicted for the term from their co-expression with genes already linked to it

Genes (38):
- egg (eggless)
- ci (cubitus interruptus)
- pon (partner of numb)
- Delta (delta)
- tgo (tango)
- trn (tartan)
- dlp (dally-like)
- Inx2 (Innexin 2)
- ft (fat)
- 18w (18 wheeler)
- wls (wntless)
- Dcp-1 (Death caspase-1)
- Cep135 (Centrosomal protein 135kDa)
- pzg (putzig)
- shg (shotgun)
- ed (echinoid)
- sinu (sinuous)
- Chro (Chromator)
- N (Notch)
- CtBP (C-terminal Binding Protein)
- Dlish (Dachs ligand with SH3s)
- Wnt5 (Wnt oncogene analog 5)
- bowl (brother of odd with entrails limited)
- mav (maverick)
- Lac (Lachesin)
- Inx3 (Innexin 3)
- Cbp80 (cap binding protein 80)
- Gli (Gliotactin)
- Tollo (tollo)
- ihog (interference hedgehog)
- wg (wingless)
- mth (methuselah)
- tkv (thickveins)
- ec (echinus)
- fj (four-jointed)
- fz (frizzled)
- rump (rumpelstiltskin)
- exd (extradenticle)
